Gene list: hsa-miR-9
Species: Homo sapiens
Database: Harmonizome dataset TargetScan Predicted Conserved microRNA Targets
Link: http://www.targetscan.org/cgi-bin/targetscan/vert_70/targetscan.cgi?mirg=hsa-miR-9
Set type: microRNA
Association: target gene-microRNA associations predicted using conserved miRNA seed sequences
Measurement: association by computational motif search

Genes (1217):
MAGT1, PDK4, FOXN2, KLHL18, TLNRD1, NID2, VAV3, COL9A1, VRTN, DSE, CCNDBP1, CALB2, C2orf15, TESK2, BRAF, PXDN, GALNT3, LEP, COL15A1, TNFAIP8, TGFBI, SLC6A2, P3H1, SNX25, CCNG1,
PRDM6, CLDN14, BEND3, VCAN, DLGAP2, SCRIB, EMB, MDGA2, ULK2, CTNNA1, ONECUT1, PDGFRB, BAG4, ARMCX2, ZBED3, RANBP17, MCMBP, ATP8B2, ECHDC1, SIRT1, FKTN, TINAGL1, CEP63, ADAMTS3, PIGM,
NXPE3, CXCL11, CNMD, AP3B1, OPN3, BEST3, UNC80, TRIM9, YBX3, ITGB4, MAP3K20, ENTPD5, CCAR2, NOX4, UBE3C, ADGRA1, SLC14A1, ERICH3, IPO4, CMTR2, PCGF6, IGF2BP3, STK3, TSC22D2, WASF2,
KCNMB2, SNX7, LYVE1, AMBRA1, SIX4, CEP104, PWWP3B, SLC50A1, MYPN, ASXL1, ZC3H12A, SYAP1, RNF111, TBPL1, AP1S2, ATL2, AP4E1, SASS6, ASCL4, TENM1, MYO1C, FREM2, ENPEP, DYRK1B, LRRTM4,
DNAJC3, MICAL2, CCDC43, FAM107B, ANO1, SRGN, SRSF10, KIAA2013, UHRF1, IGFBP3, TMEM109, FOXG1, IGF2BP2, ANK2, ITPRIPL2, FBN2, CRIM1, GDNF, KCNJ2, OGDHL, ADAMTS9, INHBB, SMOC2, GMEB2, SYNJ1,
OTUD3, VGLL4, ALG6, DDHD2, DNAJC14, MTHFD2, KCNK4, PALMD, CCDC50, ZKSCAN1, LIN28A, RP2, SGMS2, TOMM20, UBE2Q1, TBC1D22A, INSIG1, AKAP19, PCDH7, SFXN2, SLC30A5, MEF2C, LRCH4, SHC2, ATP11B,
RNF150, ZBTB14, FARP1, SGSM1, CNTN3, ARID1A, SLC18A2, MDGA1, GCH1, LMNA, FBXL3, ITPKC, ZNF395, SLC25A24, HMGA2, CARD19, STEAP3, PRPS2, GNPNAT1, PDZK1, TGFBR2, ARHGEF17, MRE11, ATP1B1, TNC,
GPR137C, TENT5D, PIGZ, ICA1, SLC9A1, RAB34, SHROOM4, ADCY5, SPART, PDGFC, MAP7, MAEA, PARG, LAMP1, SLC44A5, GTPBP3, ZNF354A, SHISA2, TMEM63A, SLC25A43, FURIN, MYH9, SCUBE2, ESYT1, KLHL1,
PLBD1, FIGNL2, ARHGAP24, ALAD, NAP1L1, JUP, RHOJ, MAP3K3, NPTX1, CNOT6L, ATF1, ESRRB, CCSER2, HMGXB3, SACS, PPM1F, ANKRD13A, ASB7, BCL11A, SNU13, RAB27B, HDAC5, CSNK1A1, RNF19A, PRUNE1,
CCNJ, STARD13, DIO2, SLC35B3, CCNE2, LURAP1L, MIER3, COL4A2, SIX5, SHC1, LZTS3, FYTTD1, L3MBTL4, HOXB13, DIAPH2, OPTN, DLX3, RNF128, SLC5A3, ZBTB1, ADAMTS18, MAP3K1, DR1, CACNB2, RNF169,
C7orf25, RELL1, DPF3, COG6, PHLDB2, SOCS5, PDCD6IP, CNNM2, FKBP7, DHX40, PPAT, OTUD7B, VANGL1, KCNJ14, NCAPG, SLC19A2, PRDM1, IL6R, ARPP21, OTULINL, DIXDC1, SH2B3, CNTN4, CPEB2, NPY2R,
FBN1, CHST15, SLC4A1, MACF1, REST, CXCR4, TTYH2, ARFGEF2, TAFA5, NTNG1, MPP3, TLK1, LMAN1, SLC5A6, CUL4A, RBM11, ACOT7, RHOBTB1, PAK4, LZTS2, RNF144A, CSGALNACT1, MAP1A, FLRT3, NDE1,
JAKMIP2, ARHGEF2, FGF12, SNX16, TRAF3, SPTSSA, SPON1, ALCAM, UBE2Z, RHOQ, GCLM, GZF1, ARF6, CC2D1B, PANK3, CAPZA1, EIF5A2, TAFA4, FBRS, BTBD10, NAPB, SLC20A2, ORAI2, SMARCD2, CTHRC1,
SCYL3, CLOCK, SEPTIN10, ARX, BCL6, GLDN, AUH, SERINC5, ITM2C, MAN1A2, ZNF365, TRPM7, IKZF2, PAK6-AS1, FBXW2, MBTPS1, B3GALNT2, MARCHF6, THAP2, TENT5A, DEDD, RALGDS, ZNF280D, STAC, ZIC5,
RTF1, ID4, NEDD4, NRP1, ZBTB35, RAB3IL1, PPP6R3, RBFOX2, SMAP2, PPARA, NEK1, CDX2, SNIP1, LIN28B, TMEM196, EIF4E, PCSK2, ZC3H10, CCDC6, TBC1D2B, FSTL1, M6PR, BCAT2, SLC16A12, FBXL2,
SLC33A1, MICAL3, C1QL1, XRN1, MEGF10, RAB33B, WWP2, MAPKAPK2, TNFRSF21, KLF5, TULP4, RAB8A, PDE3B, SBNO1, EHD4, IPO11, MTMR2, RANBP2, PUS10, FAM13C, HES1, SAMD8, SLC31A2, SH3GLB1, DIAPH1,
MKRN2, PLBD2, BICRAL, CDC14B, EFEMP1, EN1, EDEM3, FRMD6, DESI1, FOXN3, TAF4B, USP14, ZNF248, PKD2, CDC23, KIF1C, PRDM10, TUFT1, RPS6KA4, RPS6KA6, PPP4R3A, H2AC13, SEC23IP, FOXQ1, SORT1,
CNTFR, ADPGK, CPEB3, ABI1, FXR1, AEBP2, DRD2, PRKD3, PTAR1, PLSCR3, CHMP2B, CMTM6, PIK3R3, C5orf47, OSBPL11, CLCN5, VAMP3, LDLRAP1, ATG14, SON, COLEC12, PTMA, PRRT3, COG3, PACSIN1,
TBC1D8, DTD1, ELOVL4, NHLH2, SYT1, SOS1, DOCK9, H4C8, NMT2, FAM81A, TRAM1, BICC1, CCDC88A, ARHGEF7, CD47, RNF24, UBE4B, PHF19, TRIM55, FAM8A1, RELCH, PIK3C2A, BLTP3A, GALNT16, SENP1,
GSKIP, PLEKHA1, GOT1, KIF13B, ALPL, HOXD1, COL18A1, RAB40B, FYCO1, HIC1, TRIM44, C11orf58, SCN2B, UBXN7, LMTK1, SLC71A1, GJC1, LMX1A, MGA, AMMECR1, KIF21A, DNAJB1, FGF5, TBXT, VCL,
UTRN, KPNB1, TENT5C, PTX3, UHMK1, SRSF6, GREB1, PBRM1, NUTF2, HOXA11, NR5A2, ADGRA2, FNIP2, MTHFD1L, SPECC1L, TES, GOLPH3, MIGA2, THBS2, SYT4, KIAA1217, AHDC1, GAB2, FAM117A, FAF2,
ARL4C, ZNF263, TSNAX, AFF1, VAMP1, CELF6, SIK3, SACM1L, PPM1A, CREBRF, POU2F3, FMR1, LHX5, RABGEF1, KICS2, ARFGEF3, ATXN3, SYNJ2BP, IPO13, PPP2R5D, SNRK, GPBP1L1, CAMKK2, PCSK6, ACTN2,
AMOTL1, RTN4RL1, ANXA2, ZNF407, PPIP5K1, DBT, TCF7, GOPC, PLAG1, SLC39A9, GPR26, ASPH, ADAMTS5, BET1L, SHANK2, NCOA3, ABL2, POC1B-GALNT4, GALNT4, EN2, SLC38A4, GPR153, EPHB4, CPSF6, AFAP1,
ZNF667, TRIM11, GLS, LIFR, NUS1, CERS2, EIF4E3, PURA, EGLN3, PSMD9, WSB1, TMEM248, SEMA6D, LHFPL6, FAM43B, SOAT1, SYT10, ADAM10, NOTCH2, ARL1, BRD4, DYNC1LI2, SMARCE1, PTBP3, KCNH5,
FGF9, SLC10A3, SPAG9, NCOR2, SLC26A8, C1orf56, ENAH, SLC22A15, ZDHHC18, GPATCH8, NHSL1, SLC12A5, UNKL, ERG, DGCR8, KDM5A, AGFG1, KIF23, UBE2H, CELF4, S100PBP, SZRD1, VAT1, FAM91A1, ANP32B,
ENTPD1, PTPA, CIMAP3, UBASH3B, DDX17, RBMS3, SH3BP4, BTBD7, MYO19, PHF8, TSPAN18, ETS1, SUPT7L, GRSF1, DCAF10, DBNL, SHC3, ADCY9, PYGO2, SLAIN2, KIF1B, SPTSSB, PCDH1, ARHGDIA, PAK6,
SOCS4, RAI14, HSP90AA1, SLC1A1, OXSR1, PTCH1, TRIM2, SSX2IP, FOXP2, FOXO1, SLC7A8, SZT2, GPRASP2, PEG3, JDP2, EFNA1, MBNL1, UACA, ARMCX5-GPRASP2, FLT1, SHB, C4orf46, ADAMTS6, TGOLN2, GABRB2,
ASIC1, STX1A, CNNM1, WAPL, ZDHHC20, STK38L, NR2E1, TLN1, GAD1, RNF38, MAP2K7, LARP1, BAHD1, LSM14A, ERBIN, C21orf91, DACT3, REEP4, TCF19, PPIP5K2, UPF3B, TENM4, SIRAL2, TMEM245, EPAS1,
AJUBA, PTPRK, MRFAP1, SIN3A, THOC5, FRY, FRMD4A, GPC6, GSK3B, UBR5, ATP13A3, PTPRT, RAB11FIP4, CCDC126, HLTF, MGAT1, IKZF1, ANKRD12, TCAF1, PAK2, POU2F1, MRTFB, CPEB1, PHACTR4, MAP1B,
ADAM11, FOXP4, PPP1R14C, ISL1, FOXRED2, SLC8A1, DGKB, ATOH8, TGFBR1, MACIR, ACVR1C, HCFC2, IFFO2, DENND1A, PCDH10, NEDD1, ENTPD7, VAX1, PIAS3, DYRK2, ELMOD2, ST8SIA4, ANKH, RAPH1, KLHL24,
PITPNM2, DEDD2, PLPP6, ST3GAL2, ARHGAP19, DCTN1, SRCAP, UBFD1, FOXP1, PTBP1, FAM199X, ABCA1, TBC1D4, SNAP23, MICALL1, RNF11, GOSR1, RUNX1, MINDY2, DUSP6, DCC, CHSY1, PHOSPHO1, MME, ARCN1,
ZFP90, UBL3, STN1, LVRN, FBXL16, NCBP3, KSR1, PJA2, ARID3B, SMARCA5, UBN1, TRAPPC6B, GLCCI1, SHROOM3, ZNF385C, NME4, ATP8A1, BACE1, RASD2, NPLOC4, USP31, FAM117B, CTDSP2, MAP2K3, PHF24,
SRF, IRF1, SMPD4, KCNK3, RAP1B, TBCEL, PTBP2, MMP16, FAAP100, LGALSL, CA7, ELAVL1, BNC2, VGLL3, ZNF512, CDC73, SNTB2, DIPK2A, TXNDC5, SIK1, PTGFRN, STAM, RERE, TSPAN9, CPEB4,
TMEM33, PROSER3, PHAF1, TM9SF3, ANGEL1, NUDT21, HYCC2, PDE7B, ENPP1, PHLDB1, STIMATE, TOX4, KIF5C, LDLRAD3, KCTD12, HK2, HSPA13, AK2, COL5A1, CLCN4, UNC13A, ALG10B, BEND4, ZNF362, ALG9,
ABCD1, TMEM87B, SDC2, RXRA, MYO1D, EP400, ZBTB44, DYRK1A, NEO1, PHTF2, MTF2, PPP1R13B, TSPAN15, PEAK1, SLC39A13, VAMP7, RASSF10, ELAVL2, PIRT, NEBL, CLMN, CBX5, ONECUT2, HECW2, TFRC,
TRA2B, DOLPP1, MYRF, AP2M1, CC2D1A, ACTR1A, SLC27A4, GLUD1, ZEB2, PPARD, SEZ6, AAK1, CD46, PHF13, WNT4, PABPC4L, PALM2AKAP2, CBFA2T2, CELSR2, UBR1, DNAJA4, SLC39A14, ZBTB39, CTDP1, CCSER1,
ATP7A, CYTH3, AGAP1, PHF21A, ZNRF2, CEP350, TMCC1, SYNDIG1, PRRT2, MAGI1, B4GALNT1, AMOTL2, UBE3A, TRERF1, SPTLC2, KCTD2, ERP44, PRTG, SLC30A3, ZBTB46, WDTC1, ZDHHC5, DNAJC8, PPP2R2A, SMPD3,
CHST14, SCUBE3, CCNQ, POLR3G, MAP3K2, MYO10, RUNDC3B, NDRG1, CISD3, PHIP, PIM3, SUDS3, FZD5, XPO4, SDC1, C8orf44-SGK3, SGK3, RNF44, CHMP1B, IGF2R, NLGN4X, RORA, EVI5L, CPT1A, RCOR1,
RCAN2, ITGA6, SMAD4, RASSF3, CHD3, RPS6KA2, TRIM66, MAF, MYOCD, ZFYVE16, FLNB, ZNF48, OSBPL3, RYBP, PLEKHA2, OBSL1, FNIP1, HIC2, FAM110C, CLCN6, ZBTB38, PLEKHA6, CNP, CNNM4, PHF20L1,
ZFHX4, PRRX1, MARVELD1, PLXNA4, WIZ, TSHZ2, ABCG4, ZBTB41, ATP11C, NAGPA, SH3PXD2B, C2CD2, GRAMD4, NACC1, RBM24, RAB5B, RFX7, FBXO33, PRC1, PAIP2B, SAP30L, GIGYF1, GAREM1, SPRYD4, NLGN4Y,
TRABD2B, KIAA0930, CDH1, SRC, FAM135B, PCGF5, DCP1A, SHISA5, SP7, SH3BGRL2, ARHGAP39, MTR, KCTD10, CBX6, C5orf24, GPRC5B, UBE2W, RAP2A, GABBR2, HLCS, MYCBP, FBXO28, DUSP8, BTG2, GXYLT1,
XYLT1, SMURF1, ZNF236, TNKS, MNT, SERBP1, SYT14, SORBS3, SHANK3, ANKRD52, KDM7A, MCTP2, REEP3, DICER1, SRSF1, DOK6, CERS6, SLC13A5, ANKRD40, DOT1L, WIPF1, CSNK1G2, GPAM, AK4, ZDHHC7,
KLF12, NRF1, SYT9, BCLAF1, ZBTB7B, CAP1, DCBLD2, TAB3, PI4K2A, SGCD, ACVR1B, TMTC1, ELL, IGF1, PIP4K2B, ZNF24, MTPN, RFX1, HUNK, TSC1, FNDC3B, IKZF4, GTPBP1, RAP2C, EFNA5,
COL19A1, PCLO, HAPLN1, DDX3X, JADE2, CEP170B, KLHL42, ICMT, BAIAP2, PAQR5, PSEN1, SPOCK2, MEX3A, PRKCA, UBN2, FBXL20, LIN7C, TLCD5, HOOK3, JMY, CREB5, ILRUN, TNS1, DCUN1D4, WIPI2,
CARM1, RALGAPB, SLC36A1, FBXL19, JPT2, ZDHHC21, EXTL3, ZNF618, MARCHF1, PCNX1, SAR1B, ZNF319, GRIK3, NALF2, ZBTB34, MLXIP, ARFIP2, YAP1, AGPS, ZFHX3, DCP2, HIPK2, ZNF629, GNA13, SLC24A2,
FRMPD4, APPBP2, CBL, AGFG2, NFATC3, NFASC, PARVA, ADGRL1, NCOA7, BPNT2, AKAP11, FOXO3, HIPK1, SMC1A, LRRC8C, S1PR3, ANO6, PDK3, ADCY6, EPHA7, SLC22A23, ARK2N, KCNN3, KIAA1549L, GFPT1,
GDF11, CREBZF, NFIB, NFIA, ABAT, SLC7A1, SLC25A36, CREB3L2, KLHDC10, CLIC4, KIAA1549, EPHB2, HMG20A, PSD3, SH3PXD2A, CCNT2, OPCML, NLN, SHROOM2, YPEL2, HDAC4, CACNA1E, EGR3, BRPF3, RC3H1,
NLGN2, TEAD1, RUNX1T1, KLF13, RMND5A, MKLN1, KDM2A, APBA1, SLITRK4, PGAP1, LASP1, ATXN7L1, PITPNM3, RBMS1, AMER1, ADARB2, SREK1IP1, EIF5, SELENOI, SRGAP3, SNX30, RIMS3, ESYT2, IGF2BP1, SUSD6,
TMEM170B, KCNH1, MMP15, KCNK10, PPARGC1B, KITLG, SLC26A2, SLC6A6, TMEM164, KCNA1, CUX1, SHISA6, GFRA1, PLXNA2, TNRC6B, FNBP1, TANC2
